QUERCETIN
Homo sapiens, DGIdb

Targets (79):
- ABL1 (ABL proto-oncogene 1, non-receptor tyrosine kinase): NCI
- ALDH1A1 (aldehyde dehydrogenase 1 family member A1): DTC
- ALOX15 (arachidonate 15-lipoxygenase): DTC
- ALOX15B (arachidonate 15-lipoxygenase type B): DTC
- APEX1 (apurinic/apyrimidinic endodeoxyribonuclease 1): DTC
- APOB (apolipoprotein B): NCI
- ATAD5 (ATPase family AAA domain containing 5): DTC
- AVPR2 (arginine vasopressin receptor 2): DTC
- BAX (BCL2 associated X, apoptosis regulator): NCI
- BLM (BLM RecQ like helicase): DTC
- CD34 (CD34 molecule): NCI
- CDC25C (cell division cycle 25C): NCI
- CYP19A1 (cytochrome P450 family 19 subfamily A member 1): NCI
- CYP1A1 (cytochrome P450 family 1 subfamily A member 1): NCI
- CYP1A2 (cytochrome P450 family 1 subfamily A member 2): DTC
- CYP2C19 (cytochrome P450 family 2 subfamily C member 19): DTC
- CYP2C9 (cytochrome P450 family 2 subfamily C member 9): DTC
- CYP3A4 (cytochrome P450 family 3 subfamily A member 4): DTC
- DRD1 (dopamine receptor D1): DTC
- E2F1 (E2F transcription factor 1): NCI
- EHMT2 (euchromatic histone lysine methyltransferase 2): DTC
- F2 (coagulation factor II, thrombin): DTC
- FEN1 (flap structure-specific endonuclease 1): DTC
- GABPA (GA binding protein transcription factor subunit alpha): NCI
- GALK1 (galactokinase 1): DTC
- GPR35 (G protein-coupled receptor 35): DTC
- GSR (glutathione-disulfide reductase): NCI
- HIF1A (hypoxia inducible factor 1 subunit alpha): DTC
- HPGD (15-hydroxyprostaglandin dehydrogenase): DTC
- HSD17B10 (hydroxysteroid 17-beta dehydrogenase 10): DTC
- HSF1 (heat shock transcription factor 1): DTC
- HSPB1 (heat shock protein family B (small) member 1): DTC
- KDM4E (lysine demethylase 4E): DTC
- MAPK3 (mitogen-activated protein kinase 3): NCI
- MAPT (microtubule associated protein tau): DTC
- MBP (myelin basic protein): NCI
- MPHOSPH8 (M-phase phosphoprotein 8): DTC
- NFKB1 (nuclear factor kappa B subunit 1): DTC
- NFKB2 (nuclear factor kappa B subunit 2): DTC
- PIK3C2A (phosphatidylinositol-4-phosphate 3-kinase catalytic subunit type 2 alpha): inhibitor; MyCancerGenome
- PIK3C2B (phosphatidylinositol-4-phosphate 3-kinase catalytic subunit type 2 beta): inhibitor; MyCancerGenome
- PIK3C2G (phosphatidylinositol-4-phosphate 3-kinase catalytic subunit type 2 gamma): inhibitor; MyCancerGenome
- PIK3C3 (phosphatidylinositol 3-kinase catalytic subunit type 3): inhibitor; MyCancerGenome
- PIK3CA (phosphatidylinositol-4,5-bisphosphate 3-kinase catalytic subunit alpha): inhibitor; DTC, MyCancerGenome, NCI
- PIK3CB (phosphatidylinositol-4,5-bisphosphate 3-kinase catalytic subunit beta): inhibitor; MyCancerGenome, NCI
- PIK3CD (phosphatidylinositol-4,5-bisphosphate 3-kinase catalytic subunit delta): inhibitor; MyCancerGenome
- PIK3CG (phosphatidylinositol-4,5-bisphosphate 3-kinase catalytic subunit gamma): inhibitor; MyCancerGenome
- PIK3R1 (phosphoinositide-3-kinase regulatory subunit 1): inhibitor; MyCancerGenome
- PIK3R2 (phosphoinositide-3-kinase regulatory subunit 2): inhibitor; MyCancerGenome
- PIK3R3 (phosphoinositide-3-kinase regulatory subunit 3): inhibitor; MyCancerGenome
- PIK3R4 (phosphoinositide-3-kinase regulatory subunit 4): inhibitor; MyCancerGenome
- PIK3R5 (phosphoinositide-3-kinase regulatory subunit 5): inhibitor; MyCancerGenome
- PIK3R6 (phosphoinositide-3-kinase regulatory subunit 6): inhibitor; MyCancerGenome
- PKN1 (protein kinase N1): inhibitor; MyCancerGenome
- PKN2 (protein kinase N2): inhibitor; MyCancerGenome
- PKN3 (protein kinase N3): inhibitor; MyCancerGenome
- POLB (DNA polymerase beta): DTC
- POLH (DNA polymerase eta): DTC
- POLI (DNA polymerase iota): DTC
- POLK (DNA polymerase kappa): DTC
- PON1 (paraoxonase 1): DTC
- PRKCA (protein kinase C alpha): inhibitor; MyCancerGenome
- PRKCB (protein kinase C beta): inhibitor; MyCancerGenome
- PRKCD (protein kinase C delta): inhibitor; MyCancerGenome
- PRKCE (protein kinase C epsilon): inhibitor; MyCancerGenome
- PRKCG (protein kinase C gamma): inhibitor; MyCancerGenome
- PRKCH (protein kinase C eta): inhibitor; MyCancerGenome
- PRKCI (protein kinase C iota): inhibitor; MyCancerGenome
- PRKCQ (protein kinase C theta): inhibitor; MyCancerGenome
- PRKCZ (protein kinase C zeta): inhibitor; MyCancerGenome
- PRKD1 (protein kinase D1): inhibitor; MyCancerGenome
- PRKD2 (protein kinase D2): inhibitor; MyCancerGenome
- PRKD3 (protein kinase D3): inhibitor; MyCancerGenome
- RECQL (RecQ like helicase): DTC
- RELA (RELA proto-oncogene, NF-kB subunit): DTC
- TOP1 (DNA topoisomerase I): DTC
- TOP2A (DNA topoisomerase II alpha): DTC
- XDH (xanthine dehydrogenase): DTC, NCI
- YES1 (YES proto-oncogene 1, Src family tyrosine kinase): DTC
